Human adenovirus 12
Homo sapiens, Enrichr library VirusMINT

Set type: human proteins that interact, or are predicted to interact, with a virus or viral protein
Resource: http://mint.bio.uniroma2.it/download.html

Genes (16):
- CITED1 (Cbp/p300 interacting transactivator with ED-rich tail 1)
- CREBBP (CREB binding lysine acetyltransferase)
- CXADR (CXADR cell adhesion molecule)
- DAXX (death domain associated protein)
- EP300 (EP300 lysine acetyltransferase)
- POU5F1 (POU class 5 homeobox 1)
- POU5F1P3 (POU class 5 homeobox 1 pseudogene 3)
- POU5F1P4 (POU class 5 homeobox 1 pseudogene 4)
- PRKAR1A (protein kinase cAMP-dependent type I regulatory subunit alpha)
- PRKAR2A (protein kinase cAMP-dependent type II regulatory subunit alpha)
- PRKAR2B (protein kinase cAMP-dependent type II regulatory subunit beta)
- PSMC5 (proteasome 26S subunit, ATPase 5)
- RB1 (RB transcriptional corepressor 1)
- TBP (TATA-box binding protein)
- TP53 (tumor protein p53)
- YY1 (YY1 transcription factor)
